Organism: Canis lupus familiaris
Source: Gene Ontology annotations
Aspect: biological process
Evidence codes: IEA electronic annotation

Genes annotated directly (1):
- KAT7 (lysine acetyltransferase 7): involved in, IEA

Further genes annotated to more specific terms (2):
- ATF2 (activating transcription factor 2)
- MAPK13 (mitogen-activated protein kinase 13)

GO term: response to anisomycin
Any process that results in a change in state or activity of a cell or an organism (in terms of movement, secretion, enzyme production, gene expression, etc.) as a result of an anisomycin stimulus.
Identifier: GO:0072739
Parent terms: is a response to chemical
Child terms with annotated genes: cellular response to anisomycin (2)
